# ERF (ETS2 repressor factor) (part 2 of 2)

Organism: Homo sapiens
Source: TFLink, small- and large-scale evidence

Targets, continued:
MXRA7, MYBBP1A, MYBL2, MYBPC1, MYCBP2, MYCN, MYG1, MYH11, MYL12A, MYL12B, MYLIP, MYLK, MYNN, MYO15A, MYO19, MYO1B, MYO1C, MYO5A, MYO5C, MYO7A, MYO9B, MYSM1, MZT2B, N4BP1, N4BP2L1,
N4BP3, NAA20, NAA38, NAALADL2, NAB2, NABP1, NABP2, NACC1, NAE1, NAGK, NAGPA, NALF2, NAMPT, NANS, NAPEPLD, NAPG, NARS1, NAT10, NAT9, NAV3, NAXE, NBAS, NBDY, NBEAL1, NBPF11,
NBPF15, NBPF3, NBPF9, NCAM2, NCAPD2, NCAPG, NCAPG2, NCAPH, NCAPH2, NCBP2, NCBP2AS2, NCBP3, NCCRP1, NCK1, NCOA2, NCOA3, NCOA4, NCOA7, NCOR1, NCSTN, NDC1, NDEL1, NDFIP2, NDOR1, NDRG2,
NDST2, NDUFA10, NDUFA12, NDUFA13, NDUFA2, NDUFA5, NDUFAF1, NDUFAF5, NDUFAF6, NDUFAF8, NDUFB10, NDUFB3, NDUFB4, NDUFB5, NDUFB6, NDUFB7, NDUFB8, NDUFB9, NDUFC1, NDUFC2, NDUFC2-KCTD14, NDUFS3, NDUFS4, NDUFS7, NECAB2,
NECAB3, NECAP1, NECAP2, NECTIN1, NEDD4L, NEK1, NEK10, NEK11, NEK4, NEK5, NEK9, NELFA, NELFB, NELFE, NEMF, NEMP1, NEMP2, NES, NET1, NEU1, NEU3, NEURL2, NEURL3, NEUROD4, NFAT5,
NFATC3, NFATC4, NFE2L2, NFIX, NFKB2, NFKBID, NFKBIL1, NFKBIZ, NFS1, NFX1, NFXL1, NFYB, NFYC, NGDN, NGEF, NGRN, NHEJ1, NHERF1, NHLRC1, NHLRC3, NHP2, NHSL1, NICOL1, NID1, NIF3L1,
NIFK, NINJ1, NIP7, NIPA1, NIPA2, NIPBL, NIPSNAP2, NISCH, NIT2, NKAIN4, NKAP, NKAPD1, NKD2, NKIRAS1, NKX2-1, NKX3-1, NKX3-2, NLRC4, NLRP14, NLRX1, NMBR, NME1, NME2, NME4, NME7,
NME9, NMNAT1, NMRAL1, NOA1, NOAZFP, NOBOX, NOC2L, NOC3L, NOC4L, NOCT, NODAL, NOL10, NOL11, NOL12, NOL3, NOL4L, NOL6, NOL7, NOL8, NOL9, NOM1, NOMO1, NOMO2, NOMO3, NOP10,
NOP14, NOP16, NOP2, NOP53, NOP9, NOPCHAP1, NOS1AP, NOS3, NOSIP, NOTUM, NOX5, NOXA1, NOXO1, NPDC1, NPEPPS, NPHP1, NPHP3, NPLOC4, NPPB, NPPC, NPR1, NPRL2, NPRL3, NPTX1, NQO1,
NR1D1, NR1H2, NR1H3, NR2F2, NR3C1, NR4A1, NR4A2, NRBP1, NREP, NRF1, NRP1, NRSN2, NRXN1, NRXN2, NSA2, NSD3, NSFL1C, NSG2, NSL1, NSMCE1, NSMCE4A, NSMF, NSUN2, NSUN3, NSUN4,
NSUN5, NSUN6, NT5C, NT5DC1, NT5DC2, NT5DC3, NT5E, NT5M, NTAN1, NTHL1, NTN1, NTRK2, NUB1, NUBP1, NUBP2, NUBPL, NUCB1, NUDC, NUDCD2, NUDCD3, NUDT1, NUDT13, NUDT17, NUDT22, NUDT3,
NUDT5, NUDT6, NUDT7, NUDT8, NUF2, NUFIP1, NUMA1, NUP107, NUP133, NUP155, NUP188, NUP205, NUP214, NUP37, NUP42, NUP43, NUP54, NUP58, NUP85, NUP88, NUP93, NUS1, NUTF2, NUTM1, NVL,
NXF1, NXN, NXPH1, NXPH3, NXT1, NYAP1, OAF, OAZ2, OAZ3, OCLN, ODAD1, ODAD3, ODAD4, ODAM, ODC1, OFD1, OGA, OGDHL, OGFOD2, OGFOD3, OGT, OLFM1, OLFML3, OMA1, ONECUT1,
OOSP2, OPA1, OPA3, OPLAH, OPN3, OPRM1, OPTN, ORAI3, ORC3, ORC4, ORMDL3, OS9, OSBP2, OSBPL10, OSBPL11, OSBPL5, OSBPL7, OSGEPL1, OSGIN1, OSMR, OST4, OSTC, OSTM1, OTOP2, OTOR,
OTUB1, OTUB2, OTUD6B, OTUD7A, OTUD7B, OTX1, OVCA2, OXLD1, OXTR, P2RX4, P2RX6, P2RY2, P4HA1, P4HB, PA2G4, PAAF1, PAAT, PACSIN2, PAFAH1B2, PAFAH1B3, PAGR1, PAIP2, PALB2, PALM, PALM2AKAP2,
PAN2, PANK3, PANX1, PAPOLA, PAQR3, PAQR4, PARG, PARK7, PARN, PARP1, PARP10, PARP12, PARP2, PARP3, PARP4, PARPBP, PATL2, PATZ1, PAX5, PAX6, PAX8, PAXBP1, PAXIP1, PAXX, PBK,
PBRM1, PBX1, PCBD2, PCBP2, PCBP4, PCCA, PCCB, PCDH9, PCDHB13, PCDHB7, PCDHB8, PCED1A, PCF11, PCGF2, PCGF3, PCGF6, PCID2, PCIF1, PCLAF, PCM1, PCMTD2, PCNX1, PCNX3, PCOLCE2, PCSK1,
PCSK4, PCSK6, PCTP, PCYOX1, PDAP1, PDCD11, PDCD2, PDCD6, PDCD7, PDE11A, PDE12, PDE2A, PDE4B, PDE4C, PDE6D, PDE8A, PDE9A, PDGFRA, PDGFRB, PDHA1, PDIA3, PDIA6, PDK4, PDPR, PDS5A,
PDSS1, PDSS2, PDXDC1, PDXK, PDZD11, PDZD9, PEBP1, PECR, PEF1, PELI1, PELO, PELP1, PEMT, PEPD, PER1, PER2, PES1, PEX12, PEX14, PEX2, PEX3, PEX39, PEX5, PEX5L, PFAS,
PFDN4, PFDN5, PFDN6, PFKFB2, PFKFB3, PFKFB4, PFKM, PFKP, PFN4, PGAM5, PGAP3, PGAP4, PGBD1, PGBD2, PGBD4, PGBD5, PGCKA1, PGF, PGGT1B, PGK1, PGM1, PGM3, PGP, PGRMC2, PGS1,
PHACTR2, PHACTR4, PHAX, PHB1, PHB2, PHC1, PHF10, PHF20, PHF20L1, PHF21A, PHF23, PHF7, PHGDH, PHGR1, PHKG1, PHLDA1, PHLDB1, PHLDB2, PHOSPHO1, PHOSPHO2, PHPT1, PHRF1, PHYHIPL, PHYKPL, PI4K2B,
PI4KA, PI4KB, PICK1, PIDD1, PIERCE1, PIEZO2, PIF1, PIGA, PIGB, PIGBOS1, PIGC, PIGF, PIGG, PIGH, PIGK, PIGL, PIGM, PIGO, PIGQ, PIGT, PIGU, PIGW, PIGZ, PIH1D1, PIH1D2,
PIK3R1, PIK3R2, PIM1, PINK1, PIP4K2C, PIP4P1, PIP4P2, PIP5K1B, PISD, PITHD1, PITPNM2, PITPNM3, PITRM1, PITX3, PIWIL2, PJA2, PJVK, PKD1L2, PKD2, PKHD1L1, PKLR, PKM, PKN1, PKNOX1, PKP4,
PLA2G12A, PLA2G4B, PLA2G4D, PLA2G7, PLAAT5, PLAC8, PLAC9, PLAG1, PLAGL2, PLAT, PLB1, PLCB1, PLCG2, PLCH1, PLCXD2, PLD1, PLD3, PLEC, PLEKHA3, PLEKHA8, PLEKHB1, PLEKHG3, PLEKHG4, PLEKHG5, PLEKHH1,
PLEKHJ1, PLEKHM1, PLEKHM2, PLEKHM3, PLIN4, PLK1, PLLP, PLPP6, PLPP7, PLPPR1, PLS1, PLSCR4, PLXDC1, PMF1, PMM2, PMPCA, PMPCB, PMS2, PNISR, PNKP, PNLIPRP1, PNMT, PNPLA4, PNPLA6, PNPLA7,
PNPO, PNPT1, PNRC1, POC1A, POC1B, PODXL2, POFUT1, POFUT3, POGK, POGLUT1, POLA1, POLD3, POLD4, POLDIP2, POLDIP3, POLE, POLE2, POLE4, POLG2, POLI, POLL, POLM, POLQ, POLR1B, POLR1F,
POLR1G, POLR1H, POLR2B, POLR2C, POLR2E, POLR2J, POLR2J3, POLR2K, POLR2M, POLR3B, POLR3D, POLR3E, POLR3K, POLRMT, POM121, POM121C, POM121L2, POMGNT2, POMP, POMT1, PON2, POP1, POP4, POR, POTEF,
POU2AF1, POU2F2, POU2F3, POU4F1, PPA2, PPAN, PPARD, PPCDC, PPEF1, PPFIA3, PPFIBP2, PPHLN1, PPIB, PPID, PPIH, PPIL3, PPIL4, PPIL6, PPIP5K2, PPL, PPM1F, PPM1G, PPM1H, PPM1M, PPME1,
PPOX, PPP1CA, PPP1R11, PPP1R13L, PPP1R15B, PPP1R16A, PPP1R16B, PPP1R18, PPP1R21, PPP1R26, PPP1R35, PPP1R3B, PPP1R42, PPP1R9B, PPP2CB, PPP2R1A, PPP2R1B, PPP2R3B, PPP2R5B, PPP3CB, PPP3CC, PPP3R1, PPP4R1, PPP4R2, PPP4R3A,
PPP4R3B, PPP5D1P, PPP6R2, PPP6R3, PPT2, PPWD1, PRCC, PRCP, PRDM1, PRDM10, PRDM15, PRDM4, PRDX1, PRDX3, PRDX4, PRDX5, PREX1, PRH1, PRICKLE3, PRICKLE4, PRIM1, PRKAB1, PRKAB2, PRKACA, PRKAG1,
PRKAG2, PRKCD, PRKCE, PRKCH, PRKCI, PRKCQ, PRKCSH, PRKCZ, PRKDC, PRKRA, PRKRIP1, PRL, PRLHR, PRLR, PRMT3, PRMT5, PRMT7, PROCA1, PROS1, PROSER1, PRPF18, PRPF19, PRPF38B, PRPF4, PRPF40A,
PRPF40B, PRPF6, PRPF8, PRR11, PRR3, PRR4, PRR7, PRRG2, PRRT1, PRRT1B, PRRT2, PRSS27, PRSS35, PRUNE1, PRUNE2, PSCA, PSD, PSD3, PSD4, PSIP1, PSMA6, PSMA7, PSMB1, PSMB3, PSMB4,
PSMB5, PSMB6, PSMB7, PSMB9, PSMC1, PSMC2, PSMD1, PSMD11, PSMD12, PSMD14, PSMD2, PSMD3, PSMD6, PSMD7, PSMD8, PSME3, PSME4, PSMF1, PSMG2, PSMG3, PSMG4, PSORS1C1, PSTK, PTAR1, PTBP1,
PTBP2, PTCD1, PTCD2, PTCH1, PTCH2, PTDSS1, PTDSS2, PTEN, PTGES2, PTGES3L, PTGFRN, PTGS2, PTK2, PTK2B, PTK7, PTMA, PTP4A2, PTPA, PTPDC1, PTPN1, PTPN11, PTPN5, PTPN6, PTPRA, PTPRE,
PTPRF, PTPRG, PTPRN, PTRH1, PTRH2, PTRHD1, PUF60, PUM3, PURB, PUS3, PUS7L, PWP1, PWP2, PXK, PXMP2, PYCR2, PYGO2, PYROXD2, QRSL1, QSER1, QTRT1, R3HCC1, R3HDM2, R3HDM4, RAB11A,
RAB11FIP1, RAB11FIP3, RAB11FIP4, RAB11FIP5, RAB12, RAB18, RAB27A, RAB2B, RAB30, RAB31, RAB33B, RAB39A, RAB3C, RAB3GAP2, RAB3IL1, RAB4A, RAB5C, RAB5IF, RAB6A, RAB7A, RAB9A, RABEP1, RABEPK, RABGEF1, RABGGTA,
RABIF, RAC1, RACGAP1, RACK1, RAD1, RAD23B, RAD50, RAD51AP1, RAD51B, RAD51C, RAD52, RAD54B, RAD9A, RAE1, RAG1, RAI14, RALA, RALGAPA1, RALGAPB, RALGPS1, RAMAC, RAMP1, RAMP2, RAN, RANBP1,
RANBP2, RANBP6, RAP1GAP, RAP1GAP2, RAP2A, RAP2C, RAPGEF1, RARA, RARS1, RARS2, RASA1, RASAL1, RASAL3, RASD2, RASGRF1, RASGRP1, RASGRP2, RASIP1, RASSF5, RASSF7, RBAK, RBAK-RBAKDN, RBBP4, RBBP5, RBBP6,
RBBP7, RBBP8, RBBP8NL, RBBP9, RBFOX1, RBL2, RBM12B, RBM15B, RBM17, RBM18, RBM19, RBM22, RBM23, RBM24, RBM25, RBM27, RBM28, RBM34, RBM39, RBM42, RBM45, RBM47, RBM8A, RBMS1, RBMX,
RBP4, RBPJ, RBSN, RCAN1, RCC1, RCC1L, RCHY1, RCL1, RCN1, RDH5, RDX, REEP4, REEP6, REG4, REL, RELA, RELL2, RELT, REPS1, RER1, RERE, RERG, RESF1, RESP18, RETREG2,
RETREG3, REV1, REXO1, REXO2, REXO4, REXO5, RFC1, RFC2, RFC3, RFC4, RFC5, RFFL, RFLNA, RFPL2, RFT1, RFX3, RFXANK, RGL2, RGMB, RGP1, RGPD8, RGS14, RGS3, RGS5, RGS6,
RGS9, RHBDD1, RHBDD3, RHEX, RHOA, RHOBTB2, RHOC, RHOD, RHOF, RHOG, RHOJ, RHOT2, RIC3, RIC8A, RIDA, RILPL1, RIMOC1, RIMS1, RIN3, RING1, RINT1, RIOK2, RIOX1, RIOX2, RIPOR1,
RITA1, RLF, RLIG1, RMDN1, RMDN3, RMND1, RMND5A, RMND5B, RNASE11, RNASEH1, RNASEH2B, RNASEH2C, RND1, RND3, RNF103, RNF11, RNF111, RNF114, RNF115, RNF123, RNF128, RNF130, RNF135, RNF138, RNF144B,
RNF149, RNF152, RNF157, RNF166, RNF185, RNF187, RNF19A, RNF19B, RNF20, RNF213, RNF215, RNF216, RNF220, RNF227, RNF24, RNF25, RNF26, RNF41, RNF43, RNF8, RNGTT, RNMT, RNPS1, RO60, ROBO3,
ROM1, ROMO1, RORC, ROS1, RP9, RPA1, RPAIN, RPAP1, RPAP2, RPE, RPF1, RPF2, RPH3A, RPH3AL, RPL10A, RPL11, RPL12, RPL13A, RPL15, RPL17, RPL17-C18orf32, RPL18, RPL18A, RPL19, RPL21,
RPL23, RPL23A, RPL24, RPL26, RPL26L1, RPL27, RPL27A, RPL28, RPL29, RPL30, RPL31, RPL32, RPL34, RPL35, RPL35A, RPL36, RPL37, RPL37A, RPL38, RPL4, RPL41, RPL5, RPL6, RPL7A, RPL7L1,
RPL8, RPP14, RPP21, RPRD1A, RPRD1B, RPS11, RPS13, RPS14, RPS15, RPS15A, RPS17, RPS18, RPS19BP1, RPS20, RPS21, RPS24, RPS25, RPS26, RPS27, RPS3, RPS3A, RPS4X, RPS4Y1, RPS6, RPS6KA1,
RPS6KA4, RPS6KB1, RPS6KC1, RPS7, RPS8, RPUSD3, RRAGC, RREB1, RRM1, RRN3, RRP1, RRP12, RRP15, RRP1B, RRP36, RRP9, RRS1, RSAD1, RSBN1, RSL1D1, RSPH10B, RSPH10B2, RSPH14, RSPH3, RSRC1,
RSRC2, RSRP1, RTEL1, RTF2, RTN4IP1, RTN4RL1, RUBCNL, RUFY1, RUFY3, RUNDC3A, RUNX1, RUSC1, RUSF1, RUVBL1, RWDD1, RWDD2A, RWDD3, RXFP3, RXFP4, S100A2, S100A6, S100PBP, S1PR2, SAAL1, SACK1H,
SACM1L, SACS, SAE1, SAFB2, SAMD11, SAMD4B, SAMM50, SAP18, SAP30, SAPCD2, SAR1A, SAR1B, SARDH, SARS1, SART1, SASH1, SASS6, SAT1, SAT2, SATB2, SAV1, SBDS, SBK2, SBNO1, SC5D,
SCAF11, SCAMP2, SCAMP5, SCAND1, SCAND3, SCAP, SCARA3, SCARA5, SCFD1, SCG2, SCG3, SCGN, SCLY, SCN1B, SCN2A, SCN3A, SCN4B, SCNM1, SCP2, SCPEP1, SCRIB, SCRN3, SCRT1, SCUBE2, SCYL1,
SCYL3, SDAD1, SDC2, SDC4, SDCBP2, SDE2, SDHAF2, SDHAF3, SDHC, SDHD, SDK1, SDK2, SEC11A, SEC13, SEC14L1, SEC14L6, SEC22A, SEC22B, SEC23B, SEC23IP, SEC24A, SEC31A, SEC61A2, SEC61G, SECISBP2,
SECISBP2L, SEL1L, SELENOH, SELENON, SELENOP, SELENOV, SELENOW, SEM1, SEMA3B, SEMA3C, SEMA3G, SEMA4A, SEMA4B, SEMA4C, SEMA5B, SEMA6A, SEMA6D, SENP1, SENP7, SEPTIN5, SEPTIN9, SERP1, SERPINA1, SERPINA11, SERPINA7,
SERPINB8, SERPINE2, SESN1, SESTD1, SETD2, SETD5, SETD6, SETDB1, SETX, SEZ6, SEZ6L, SF3A1, SF3A2, SF3A3, SF3B2, SF3B3, SF3B4, SF3B5, SF3B6, SFI1, SFPQ, SFSWAP, SFT2D1, SFT2D3, SFXN1,
SFXN5, SGK1, SGMS1, SGMS2, SGO1, SGO2, SGPL1, SGPP1, SGTA, SGTB, SH2B1, SH2D3C, SH2D5, SH2D6, SH3BGRL3, SH3BP2, SH3BP5, SH3D19, SH3GL1, SH3KBP1, SH3PXD2A, SH3RF2, SH3TC1, SH3YL1, SHARPIN,
SHBG, SHC4, SHISA4, SHISA5, SHLD1, SHLD3, SHOC2, SHQ1, SHROOM1, SIGIRR, SIKE1, SIM2, SIMC1, SIN3B, SIRAL2, SIRPA, SIRT4, SIRT6, SIX1, SIX4, SKA1, SKA3, SKIC2, SKIC3, SKIC8,
SKIL, SKP2, SLAIN1, SLC12A1, SLC12A9, SLC13A3, SLC13A5, SLC15A4, SLC17A6, SLC18B1, SLC20A2, SLC22A10, SLC22A23, SLC22A5, SLC24A1, SLC24A4, SLC25A10, SLC25A12, SLC25A15, SLC25A16, SLC25A21, SLC25A23, SLC25A26, SLC25A36, SLC25A4,
SLC25A44, SLC25A46, SLC25A5, SLC25A51, SLC26A2, SLC26A3, SLC27A5, SLC2A1, SLC2A12, SLC2A2, SLC30A10, SLC30A5, SLC30A6, SLC30A7, SLC30A9, SLC31A2, SLC33A1, SLC34A1, SLC35A3, SLC35B1, SLC35B4, SLC35D2, SLC35D4, SLC35E1, SLC35E2A,
SLC35E2B, SLC35F2, SLC35F5, SLC35F6, SLC35G1, SLC35H1, SLC36A1, SLC36A3, SLC37A3, SLC38A12, SLC38A2, SLC38A4, SLC38A6, SLC38A7, SLC39A11, SLC39A13, SLC39A3, SLC39A8, SLC3A2, SLC41A3, SLC44A1, SLC44A2, SLC44A4, SLC45A4, SLC4A1AP,
SLC4A5, SLC51A, SLC51B, SLC52A3, SLC5A2, SLC5A3, SLC5A6, SLC60A1, SLC60A2, SLC66A3, SLC67A2, SLC6A12, SLC6A2, SLC6A4, SLC6A6, SLC71A3P, SLC75A1, SLC7A11, SLC7A2, SLC7A6OS, SLC7A7, SLC7A9, SLC8A2, SLC8B1, SLC9A1,
SLC9A2, SLC9A5, SLC9A8, SLC9B1, SLC9B2, SLCO2B1, SLCO4A1, SLCO4C1, SLF1, SLF2, SLIRP, SLMAP, SLX9, SMAD5, SMAD7, SMARCAD1, SMARCAL1, SMARCC1, SMARCC2, SMARCD1, SMARCD2, SMC3, SMC4, SMG1, SMG5,
SMG6, SMG7, SMG8, SMIM13, SMIM14, SMIM15, SMIM19, SMIM26, SMIM29, SMIM5, SMIM7, SMIM8, SMN1, SMOX, SMPD1, SMPD2, SMPD3, SMPD4, SMU1, SMUG1, SMURF2, SMYD4, SNAI2, SNAP23, SNAP25,
SNAP29, SNAP47, SNAPC4, SNAPC5, SND1, SNF8, SNIP1, SNORC, SNRNP200, SNRNP25, SNRNP27, SNRNP35, SNRNP40, SNRNP70, SNRPA1, SNRPB, SNRPB2, SNRPC, SNRPD1, SNRPD3, SNRPE, SNRPN, SNTG1, SNU13, SNUPN,
SNURF, SNX1, SNX10, SNX18, SNX19, SNX25, SNX29, SNX3, SNX30, SNX8, SNX9, SOBP, SOCS2, SOCS7, SOD1, SOD2, SORBS1, SORBS3, SORL1, SOS1, SOX18, SOX6, SP100, SP3, SP7,
SP9, SPACA5, SPACA9, SPAG1, SPAG8, SPART, SPATA1, SPATA13, SPATA17, SPATA2, SPATA20, SPATA4, SPC25, SPCS1, SPCS2, SPDEF, SPECC1, SPEF2, SPEN, SPG11, SPG21, SPHK2, SPIDR, SPIN2B, SPIN3,
SPIN4, SPINT2, SPINT3, SPIRE2, SPNS1, SPOCD1, SPOCK1, SPON2, SPOUT1, SPPL2A, SPPL3, SPRED2, SPRTN, SPRY1, SPRY2, SPRYD3, SPRYD4, SPRYD7, SPSB3, SPTB, SPTBN4, SPTLC1, SPTLC2, SPTSSA, SQOR,
SQSTM1, SRA1, SRARP, SRBD1, SRCAP, SRD5A1, SREK1IP1, SRFBP1, SRGAP3, SRP14, SRP54, SRP68, SRPRA, SRR, SRRM1, SRRM2, SRRM3, SRRM5, SRRT, SRSF11, SRSF2, SRSF3, SRSF4, SS18, SS18L1,
SSB, SSBP1, SSBP2, SSBP4, SSC4D, SSH2, SSNA1, SSPOP, SSR2, SSR3, SSR4, SSRP1, SSTR5, SSU72, SSUH2, ST13, ST20, ST3GAL5, ST6GALNAC4, ST8SIA1, ST8SIA3, STAG1, STAG2, STAM2, STAMBP,
STARD10, STARD3, STARD3NL, STARD6, STAT1, STAT3, STAT4, STAT5B, STAU1, STEAP1, STEAP1B, STEAP2, STEAP3, STEEP1, STIL, STIP1, STK10, STK11, STK11IP, STK16, STK17A, STK24, STK25, STK3, STK32B,
STK32C, STK33, STK36, STK4, STKLD1, STMN1, STMN3, STMP1, STN1, STOML1, STOML2, STPG2, STRADA, STT3A, STUM, STX10, STX12, STX16, STX16-NPEPL1, STX18, STX8, STXBP1, STXBP2, STXBP4, STXBP6,
STYK1, STYXL1, SUB1, SUDS3, SUFU, SUGCT, SUGT1, SULF2, SULT1C2, SULT6B1, SUMF1, SUMF2, SUMO1, SUN3, SUPT16H, SUPT20H, SUPT3H, SUPT4H1, SUPT7L, SUPV3L1, SURF1, SURF2, SURF4, SUSD5, SUSD6,
SUV39H1, SVIL, SVIP, SVOP, SYCE3, SYF2, SYMPK, SYN1, SYNDIG1L, SYNJ1, SYNJ2, SYNRG, SYS1, SYS1-DBNDD2, SYT12, SYT14, SYT17, SYT4, SYT5, SYT7, SYT8, SYTL5, SYVN1, SZRD1, SZT2,
TAAR1, TAB1, TAB2, TAB3, TACC1, TACO1, TACR1, TADA1, TAF1, TAF10, TAF11, TAF12, TAF13, TAF15, TAF1A, TAF1C, TAF2, TAF3, TAF4, TAF5L, TAF8, TAFA2, TAFA5, TAFAZZIN, TAMM41,
TANGO2, TANK, TAOK1, TAOK3, TAP2, TARS2, TARS3, TAS1R1, TAS2R14, TASOR, TASOR2, TATDN1, TATDN3, TBC1D10A, TBC1D13, TBC1D14, TBC1D15, TBC1D16, TBC1D17, TBC1D19, TBC1D20, TBC1D5, TBC1D9B, TBCB, TBCD,
TBCE, TBCEL, TBKBP1, TBL1X, TBL2, TBL3, TBP, TBPL1, TBX2, TBX3, TBXAS1, TCAF2C, TCEA1, TCEA2, TCEAL1, TCERG1, TCF12, TCF3, TCHP, TCN2, TCP1, TCP11L2, TCTA, TCTN1, TCTN3,
TDP2, TDRD10, TDRD7, TECPR1, TECPR2, TEDC1, TEFM, TENT2, TEP1, TEPSIN, TERF1, TERF2IP, TESMIN, TET3, TEX10, TEX14, TEX2, TEX22, TEX30, TEX48, TEX9, TFAM, TFB2M, TFCP2, TFDP1,
TFE3, TFEB, TFF3, TFIP11, TFPI, TFRC, TGDS, TGFA, TGFBI, TGFBR3, TGIF1, TGM2, TGOLN2, TGS1, THADA, THAP10, THAP11, THAP4, THAP6, THAP9, THBS3, THBS4, THEM4, THOC1, THOC5,
THPO, THSD4, THUMPD1, THUMPD3, TICAM2, TIGD1, TIGD2, TIGD5, TIGD6, TIMM10, TIMM13, TIMM22, TIMM23B, TIMM29, TIMM8B, TIMM9, TIMMDC1, TIMP1, TINAGL1, TINF2, TIPARP, TIPIN, TIRAP, TJAP1, TJP1,
TJP2, TJP3, TK1, TK2, TKFC, TLCD1, TLCD5, TLE3, TLE4, TLE6, TLK2, TLL2, TLN1, TLN2, TM2D1, TM2D3, TM4SF1, TM7SF2, TM9SF1, TMA16, TMBIM1, TMBIM4, TMBIM6, TMC1, TMC6,
TMC7, TMC8, TMCC1, TMCC2, TMCC3, TMCO1, TMED3, TMEM101, TMEM102, TMEM105, TMEM106C, TMEM117, TMEM121, TMEM126A, TMEM128, TMEM132A, TMEM132B, TMEM134, TMEM138, TMEM144, TMEM145, TMEM14B, TMEM150A, TMEM154, TMEM161A,
TMEM161B, TMEM167A, TMEM167B, TMEM169, TMEM175, TMEM179, TMEM179B, TMEM18, TMEM182, TMEM184C, TMEM187, TMEM191C, TMEM203, TMEM208, TMEM212, TMEM214, TMEM216, TMEM222, TMEM230, TMEM232, TMEM234, TMEM237, TMEM242, TMEM248, TMEM258,
TMEM260, TMEM266, TMEM35B, TMEM38A, TMEM39A, TMEM41A, TMEM43, TMEM44, TMEM45B, TMEM50A, TMEM53, TMEM54, TMEM62, TMEM63A, TMEM68, TMEM69, TMEM70, TMEM72, TMEM79, TMEM80, TMEM82, TMEM86A, TMEM94, TMEM97, TMEM98,
TMF1, TMPRSS11F, TMSB10, TMT1B, TMTC4, TMX3, TMX4, TNFAIP1, TNFAIP2, TNFAIP3, TNFSF13, TNFSF4, TNIP2, TNK2, TNKS, TNNI3K, TNNT1, TNPO1, TNPO2, TNPO3, TNRC18, TNRC6A, TNS1, TOB2, TOGARAM1,
TOLLIP, TOMM20, TOMM22, TOMM34, TOMM5, TOMM6, TOP2B, TOP3B, TOPBP1, TOR1A, TOR1AIP1, TOR1AIP2, TOR1B, TOX3, TOX4, TP53, TP53I11, TP73, TPBG, TPD52L2, TPH2, TPI1, TPK1, TPM1, TPM3,
TPP1, TPPP2, TPRG1L, TPRKB, TPRN, TRABD, TRABD2A, TRABD2B, TRADD, TRAF1, TRAF3IP2, TRAF4, TRAF6, TRAF7, TRAIP, TRAM1, TRAM2, TRAPPC10, TRAPPC12, TRAPPC13, TRAPPC2, TRAPPC2B, TRAPPC2L, TRAPPC3, TRAPPC4,
TRAPPC5, TRAPPC6B, TRDMT1, TREX1, TRGV1, TRIAP1, TRIB1, TRIB3, TRIM13, TRIM16, TRIM23, TRIM27, TRIM3, TRIM31, TRIM32, TRIM35, TRIM41, TRIM45, TRIM52, TRIM54, TRIM62, TRIM65, TRIM67, TRIM9, TRIP11,
TRIP12, TRIP13, TRIP4, TRIT1, TRMO, TRMT1, TRMT10A, TRMT10B, TRMT10C, TRMT11, TRMT112, TRMT13, TRMT2A, TRMT44, TRMT5, TRMT6, TRMT61A, TRMT61B, TRMU, TRNAU1AP, TRPC4AP, TRPC7, TRPM2, TRPM4, TRPM8,
TRPT1, TRPV2, TRUB1, TSC1, TSC2, TSC22D1, TSEN15, TSEN54, TSFM, TSG101, TSGA10, TSHR, TSKU, TSLIG1, TSLIG3A, TSLIG3B, TSLIG3C, TSN, TSNARE1, TSNAX, TSNAX-DISC1, TSPAN1, TSPAN10, TSPAN13, TSPAN17,
TSPAN3, TSPAN31, TSPAN4, TSPAN9, TSR1, TSR2, TSR3, TSSC4, TSSK3, TSSK6, TSTD3P, TTC1, TTC12, TTC14, TTC16, TTC17, TTC21B, TTC23, TTC23L, TTC27, TTC31, TTC33, TTC39A, TTC39B, TTC4,
TTC5, TTC6, TTC9B, TTF1, TTI1, TTI2, TTL, TTLL1, TTLL12, TTLL3, TTLL4, TTLL5, TTPAL, TTR, TUBA1B, TUBA1C, TUBA4A, TUBA8, TUBB, TUBD1, TUBG1, TUBGCP2, TUBGCP3, TUBGCP4, TUBGCP5,
TUBGCP6, TUFM, TULP4, TUSC2, TUSC3, TUT1, TUT7, TVP23B, TVP23C, TWF1, TWIST1, TWNK, TWSG1, TXK, TXNDC12, TXNDC15, TXNDC5, TXNDC9, TXNRD1, TXNRD2, TXNRD3, TYW1, TYW1B, TYW3, TYW5,
TZMP1, U2AF2, U2SURP, UACA, UAP1, UBA1, UBA2, UBA5, UBA52, UBA6, UBAC2, UBALD1, UBAP2, UBAP2L, UBASH3B, UBB, UBC, UBE2B, UBE2D1, UBE2D2, UBE2E1, UBE2E3, UBE2G2, UBE2H, UBE2I,
UBE2J2, UBE2L5, UBE2M, UBE2N, UBE2Q1, UBE2S, UBE2V2, UBE2Z, UBE3B, UBE3C, UBE3D, UBE4A, UBL5, UBL7, UBN2, UBOX5, UBQLN2, UBR1, UBR2, UBR3, UBR4, UBR7, UBTD1, UBXN1, UBXN2B,
UBXN8, UCHL5, UCK1, UEVLD, UFD1, UFSP1, UGCG, UGDH, UGGT1, UGGT2, UGT2A3, UGT2B10, UGT2B11, UGT2B15, UGT2B28, UGT2B7, UIMC1, UMPS, UNC119, UNC13A, UNC13D, UNC45A, UNC50, UNC5A, UNC5C,
UNC80, UNKL, UPF1, UPK3BL1, UPP2, UQCC1, UQCC3, UQCC4, UQCC6, UQCR10, UQCRB, UQCRH, URB2, URGCP, URGCP-MRPS24, URI1, URM1, UROS, USE1, USF2, USF3, USH1G, USHBP1, USP11, USP12,
USP14, USP15, USP16, USP19, USP20, USP22, USP24, USP3, USP30, USP33, USP36, USP39, USP4, USP40, USP42, USP43, USP46, USP47, USP49, USP53, USP54, USP9X, USPL1, UTP11, UTP15,
UTP18, UTP20, UTP23, UTP25, UTP3, UTRN, UTS2B, VAC14, VAMP1, VAMP4, VAMP7, VAMP8, VARS2, VASP, VAX2, VCPKMT, VEGFB, VEZT, VGF, VGLL4, VIP, VIRMA, VKORC1, VMA12, VMA22,
VMP1, VNN2, VNN3P, VPS11, VPS13B, VPS13C, VPS13D, VPS16, VPS18, VPS25, VPS28, VPS33A, VPS33B, VPS36, VPS37B, VPS37D, VPS41, VPS4B, VPS50, VPS51, VPS52, VPS53, VPS72, VPS8, VPS9D1,
VRK1, VRK2, VSIG10, VTA1, VTI1A, VTN, VWA1, VWA5B2, VWA8, VWC2L, WAPL, WARS1, WARS2, WASF2, WASHC2A, WASHC2C, WASL, WBP11, WBP2, WDCP, WDFY1, WDFY2, WDHD1, WDPCP, WDR11,
WDR12, WDR18, WDR19, WDR24, WDR25, WDR27, WDR31, WDR33, WDR35, WDR36, WDR37, WDR38, WDR43, WDR45B, WDR46, WDR48, WDR53, WDR55, WDR5B, WDR6, WDR70, WDR74, WDR81, WDR82, WDR83,
WDR83OS, WDTC1, WFDC2, WFDC3, WHAMM, WHRN, WIPF1, WIPI1, WIPI2, WIZ, WNK1, WNT10A, WNT11, WNT2B, WRAP53, WRNIP1, WSB1, WSB2, WSCD2, WTAP, WTIP, WWC1, WWOX, WWP1, WWP2,
XKR7, XKR9, XPC, XPNPEP1, XPNPEP3, XPO1, XPO6, XPR1, XRCC2, XRCC4, XRCC5, XRN1, XRN2, XRRA1, XTBD1, XYLB, YAE1, YAF2, YAP1, YARS1, YBEY, YES1, YIPF1, YIPF2, YIPF4,
YIPF5, YIPF7, YJU2, YKT6, YLPM1, YME1L1, YOD1, YPEL2, YPEL3, YRDC, YTHDF3, YWHAB, YWHAE, YWHAH, YWHAQ, YWHAZ, ZAR1L, ZBED11, ZBED6, ZBED8L, ZBTB1, ZBTB11, ZBTB12, ZBTB20, ZBTB25,
ZBTB26, ZBTB34, ZBTB35, ZBTB37, ZBTB38, ZBTB43, ZBTB45, ZBTB49, ZBTB6, ZBTB7A, ZBTB9, ZC2HC1C, ZC3H10, ZC3H11A, ZC3H12A, ZC3H13, ZC3H15, ZC3H3, ZC3H4, ZC3H6, ZC3H7A, ZC3HC1, ZCCHC10, ZCCHC17, ZCCHC2,
ZCCHC4, ZCCHC8, ZCCHC9, ZCRB1, ZCWPW2, ZDHHC18, ZDHHC21, ZDHHC24, ZDHHC4, ZDHHC5, ZDHHC6, ZEB2, ZER1, ZFAND1, ZFAND2A, ZFAND2B, ZFAND3, ZFAND4, ZFAND6, ZFAT, ZFP1, ZFP14, ZFP30, ZFP36L1, ZFP37,
ZFP62, ZFP69B, ZFP90, ZFPL1, ZFPM2, ZFR, ZFX, ZFY, ZFYVE1, ZFYVE26, ZFYVE27, ZFYVE28, ZFYVE9, ZG16B, ZGPAT, ZIC2, ZIK1, ZKSCAN1, ZKSCAN2, ZKSCAN3, ZKSCAN4, ZKSCAN7, ZKSCAN8, ZMAT2, ZMAT5,
ZMPSTE24, ZMYM4, ZMYM6, ZMYND8, ZNF10, ZNF106, ZNF112, ZNF121, ZNF133, ZNF135, ZNF138, ZNF142, ZNF143, ZNF148, ZNF155, ZNF16, ZNF165, ZNF169, ZNF175, ZNF180, ZNF182, ZNF184, ZNF185, ZNF189, ZNF19,
ZNF195, ZNF20, ZNF200, ZNF202, ZNF205, ZNF207, ZNF213, ZNF214, ZNF217, ZNF224, ZNF227, ZNF23, ZNF235, ZNF24, ZNF25, ZNF251, ZNF253, ZNF256, ZNF26, ZNF263, ZNF266, ZNF268, ZNF274, ZNF275, ZNF276,
ZNF277, ZNF28, ZNF280D, ZNF281, ZNF282, ZNF283, ZNF284, ZNF292, ZNF296, ZNF3, ZNF302, ZNF304, ZNF316, ZNF32, ZNF320, ZNF324, ZNF326, ZNF329, ZNF333, ZNF335, ZNF337, ZNF343, ZNF345, ZNF346, ZNF354A,
ZNF358, ZNF384, ZNF391, ZNF395, ZNF396, ZNF398, ZNF408, ZNF41, ZNF410, ZNF415, ZNF417, ZNF419, ZNF420, ZNF425, ZNF426, ZNF441, ZNF444, ZNF45, ZNF460, ZNF461, ZNF468, ZNF484, ZNF485, ZNF490, ZNF491,
ZNF501, ZNF503, ZNF507, ZNF510, ZNF511, ZNF511-PRAP1, ZNF512, ZNF518A, ZNF518B, ZNF524, ZNF528, ZNF529, ZNF530, ZNF532, ZNF543, ZNF544, ZNF547, ZNF548, ZNF549, ZNF550, ZNF552, ZNF554, ZNF555, ZNF556, ZNF557,
ZNF558, ZNF561, ZNF567, ZNF569, ZNF570, ZNF575, ZNF576, ZNF579, ZNF580, ZNF581, ZNF587B, ZNF593, ZNF594, ZNF596, ZNF605, ZNF606, ZNF609, ZNF620, ZNF621, ZNF622, ZNF623, ZNF625, ZNF625-ZNF20, ZNF627, ZNF628,
ZNF629, ZNF638, ZNF646, ZNF649, ZNF658, ZNF668, ZNF669, ZNF670, ZNF670-ZNF695, ZNF672, ZNF677, ZNF682, ZNF689, ZNF691, ZNF696, ZNF697, ZNF699, ZNF7, ZNF70, ZNF706, ZNF707, ZNF708, ZNF714, ZNF721, ZNF740,
ZNF746, ZNF76, ZNF763, ZNF765, ZNF77, ZNF770, ZNF773, ZNF774, ZNF775, ZNF780A, ZNF783, ZNF786, ZNF787, ZNF790, ZNF791, ZNF799, ZNF805, ZNF821, ZNF839, ZNF84, ZNF846, ZNF875, ZNF878, ZNF891, ZNF91,
ZNF92, ZNFX1, ZNG1A, ZNG1C, ZNG1E, ZNHIT3, ZNHIT6, ZNRD2, ZNRF3, ZRANB2, ZSCAN16, ZSCAN23, ZSCAN25, ZSCAN29, ZSCAN30, ZSCAN9, ZSWIM1, ZSWIM3, ZSWIM4, ZSWIM7, ZUP1, ZWILCH, ZWINT, ZYG11A, ZYG11B,
ZZEF1
